Set: fpr1
Species: Homo sapiens
Database: Harmonizome dataset GeneRIF Biological Term Annotations
Description: formyl peptide receptor 1. This gene encodes a G protein-coupled receptor of mammalian phagocytic cells that is a member of the G-protein coupled receptor 1 family. The protein mediates the response of phagocytic cells to invasion of the host by microorganisms and is important in host defense and inflammation.[provided by RefSeq, Jul 2010] (NCBI Entrez Gene Database, 2357)
Set type: biological term
Association: gene-biological term associations from literature-supported statements describing functions of genes
Measurement: association by literature curation

Genes (7):
- ANXA1 (annexin A1)
- CCR1 (C-C motif chemokine receptor 1)
- CCR2 (C-C motif chemokine receptor 2)
- FPR1 (formyl peptide receptor 1)
- FPR2 (formyl peptide receptor 2)
- FPR3 (formyl peptide receptor 3)
- MAPK14 (mitogen-activated protein kinase 14)
